Organism: Homo sapiens
Source: DGIdb

Targets (4):
- APOE (apolipoprotein E): NCI
- GSTP1 (glutathione S-transferase pi 1): NCI
- GSTT1 (glutathione S-transferase theta 1): NCI
- PIK3CG (phosphatidylinositol-4,5-bisphosphate 3-kinase catalytic subunit gamma): NCI

Compound: BENZO(A)PYRENE-7,8-DIOL 9,10-EPOXIDE
